# TG(18:3(9Z,12Z,15Z)/20:0/18:3(9Z,12Z,15Z))

Organism: Homo sapiens
Source: Harmonizome dataset HMDB Metabolites of Enzymes
Set type: metabolite
Association: protein-metabolite associations by manual literature curation
Measurement: association by literature curation

Genes (34):
- APOA1 (apolipoprotein A1)
- APOA4 (apolipoprotein A4)
- APOA5 (apolipoprotein A5)
- APOB (apolipoprotein B)
- APOC3 (apolipoprotein C3)
- APOE (apolipoprotein E)
- CD36 (CD36 molecule (CD36 blood group))
- CEL (carboxyl ester lipase)
- CES1 (carboxylesterase 1)
- CETP (cholesteryl ester transfer protein)
- CPT1A (carnitine palmitoyltransferase 1A)
- CPT1B (carnitine palmitoyltransferase 1B)
- CPT2 (carnitine palmitoyltransferase 2)
- DGAT1 (diacylglycerol O-acyltransferase 1)
- DGAT2 (diacylglycerol O-acyltransferase 2)
- LIPA (lipase A, lysosomal acid type)
- LIPC (lipase C, hepatic type)
- LIPE (lipase E, hormone sensitive type)
- LIPF (lipase F, gastric type)
- LIPG (lipase G, endothelial type)
- LPL (lipoprotein lipase)
- MGLL (monoglyceride lipase)
- MOGAT1 (monoacylglycerol O-acyltransferase 1)
- MOGAT2 (monoacylglycerol O-acyltransferase 2)
- MOGAT3 (monoacylglycerol O-acyltransferase 3)
- MTTP (microsomal triglyceride transfer protein)
- P4HB (prolyl 4-hydroxylase subunit beta)
- PLB1 (phospholipase B1)
- PNLIP (pancreatic lipase)
- PNLIPRP1 (pancreatic lipase related protein 1)
- PNLIPRP2 (pancreatic lipase related protein 2 (gene/pseudogene))
- PNPLA3 (patatin like domain 3, 1-acylglycerol-3-phosphate O-acyltransferase)
- PNPLA4 (patatin like domain 4, phospholipase and triacylglycerol lipase)
- SLC27A1 (solute carrier family 27 member 1)

Link: http://www.hmdb.ca/metabolites/HMDB55176
